evoked excitatory postsynaptic potential
Homo sapiens, Gene Ontology annotations

A process that leads to a temporary increase in postsynaptic potential due to the flow of positively charged ions into the postsynaptic cell induced by the evoked release of many vesicles of excitatory neurotransmitter at the synapse.

Identifier: GO:0098817
Parent terms: is a excitatory postsynaptic potential
Aspect: biological process
Evidence codes: IBA biological aspect of ancestor

Genes annotated directly (1):
- BEGAIN (brain enriched guanylate kinase associated): involved in, IBA
